# PluriNetWork(Mus musculus)

Organism: Mus musculus (genes given as human orthologs)
Source: Harmonizome dataset WikiPathways Pathways 2014
Set type: pathway

Genes (284):
ACVR1, ACVR1B, ACVR1C, AKT1, APC, ARID3B, ATF2, ATRX, AXIN1, BCAM, BMP4, BMPR2, BRCA1, CABIN1, CAD, CASP3, CCND1, CD44, CDC73, CDH1, CDK2, CDK2AP1, CDKN1A, CDKN2A, CDX2,
CER1, CERS2, CHD4, CREB1, CREBBP, CTBP1, CTBP2, CTCF, CTNNB1, CTR9, CUBN, DAZ2, DDB1, DFFA, DGKA, DHX9, DKK1, DNMT1, DNMT3A, DNMT3B, DNMT3L, DPPA4, DPYSL2, DVL1, EED,
EHMT1, EHMT2, ELP4, EP300, EP400, EPOP, ERAS, ERCC5, ESRRB, ETV5, EZH1, EZH2, FBXO15, FGF4, FGF5, FGFR1, FOS, FOXD3, FZD1, GAB1, GADD45A, GADD45GIP1, GATA6, GATAD2A, GATAD2B,
GBX2, GDF9, GRB2, GRSF1, GSK3B, H3-5, H3C14, HAND2, HCFC1, HCK, HDAC1, HDAC2, HDAC4, HELLS, HIF1A, HIRA, HNRNPU, HRAS, ICAM1, ID1, IGFBP3, IL6ST, INHBB, INSR, IPO7,
IPO9, IRS1, ITGB1, JADE1, JAK1, JARID2, KAT5, KDM1A, KDM3A, KDM4C, KDM5C, KDM6A, KDM6B, KLF2, KLF4, KLF5, KMT2D, KPNA2, KPNB1, LEF1, LEFTY1, LEO1, LIF, LIFR, LRP5,
LYAR, MAP2K1, MAPK1, MAPK3, MBD2, MBD3, MDM2, MED12, MEF2C, MEF2D, MITF, MPL, MTA1, MTA2, MTF2, MTOR, MYBL2, MYC, MYCN, MYOD1, NACC1, NANOG, NCOA1, NEDD4L, NFKB1,
NIBAN1, NKD1, NME2, NOBOX, NODAL, NOTCH1, NPR1, NR0B1, NR2C1, NR2F1, NR2F2, NR2F6, NR5A2, NUCLEOLIN, OCLN, OGT, OTX2, P4HA1, PAF1, PARP1, PBRM1, PERP, PHC1, PIAS2, PIAS4,
PIK3CD, PIM1, PIM3, PIN1, PLET1, PML, POU2F1, POU5F1, PPP2R1A, PRKACA, PRKCG, PSEN1, PTEN, PTPN11, PTPRS, RAF1, RBBP4, RBBP7, RBL2, RBPJ, RCN2, RCOR2, REL, RELA, RELB,
REST, RIF1, RNF2, ROCK1, ROCK2, RRAS, RTN4R, RYBP, SALL1, SALL3, SALL4, SATB1, SATB2, SGK1, SHH, SIN3A, SKIC8, SMAD1, SMAD2, SMAD3, SMAD4, SMAD7, SMARCA2, SMARCA4, SMARCA5,
SMARCAD1, SMARCC1, SMO, SMURF1, SOCS2, SOS1, SOX2, SP1, SP3, SPP1, SSRP1, STAT3, STK40, SUMO1, SUZ12, TBX3, TBXT, TCF7L1, TCL1A, TERF2, TERT, TET1, TFAP2A, TFAP2C, TFCP2L1,
TFE3, TFEB, TGFB1, TGFBR1, THAP11, TLE2, TLE4, TLE5, TP53, TPO, TRIM24, TRIM28, TRIM33, TWIST1, UBE2I, UHRF1, USP7, UTF1, WNT3A, WNT5A, WWP2, XPO4, YIPF2, YY1, ZFP42,
ZFP57, ZFX, ZIC2, ZIC3, ZMYM2, ZNF143, ZNF219, ZNF281, ZSCAN10

Link: http://www.wikipathways.org/instance/WP1763_r72003
